Disease: Supranuclear Palsy, Progressive, 1
Species: Homo sapiens
Database: DisGeNET, all sources
UMLS: C4551863
Class: Disease or Syndrome

Score 0.3 or more (6):
- MAPT (microtubule associated protein tau)
- MOBP (myelin associated oligodendrocyte basic protein)
- SRSF2 (serine and arginine rich splicing factor 2)
- TRA2B (transformer 2 beta homolog)
- EIF2AK3 (eukaryotic translation initiation factor 2 alpha kinase 3)
- STX6 (syntaxin 6)
